Transcription factor: Erg (ETS transcription factor) (part 1 of 7)
Species: Mus musculus
Database: UniBind robust binding sites
Method: ChIP-seq peaks with a well-placed motif match, within 1000 bases of a transcription start site; from most of the collection's experiments

Genes with a site, most supported first (17678):
Atp6v0e, Ndufaf1, Ddx19b, Hmg20a, Peak1, Fam168b, Cox5b, Unc50, Coa5, Ercc5, Osgepl1, Mob4, Nop58, Rpl37a, Arpc2, Glb1l, Stk16, Stk11ip, Mff, ENSMUSG00000097564, Armc9, Eif4e2, Atg16l1, Ube2f, Per2,
Ndufa10, Cops9, Dtymk, Gin1, Ppip5k2, Vps4b, Insig2, Gm37174, Ddx18, Actr3, Elk4, Snrpe, Cacybp, 4933417C20Rik, Mpz, Sdhc, Ndufs2, Usf1, Pigm, ENSMUSG00000104351, Tfb2m, Cnst, Nvl, Cnih4, Srp9,
Rrp15, ENSMUSG00000097784, ENSMUSG00000097416, A130010J15Rik, Rmnd1, Dcph1, Shprh, ENSMUSG00000019865, Vta1, Tbpl1, LOC139637970, Trmt11, Nt5dc1, Amd1, Snx3, Septin10, Sowahc, Eif4ebp2, Ado, Mcm3ap, Ybey, Pofut2, Gm10941, Cfap410, Pwp2,
Rnf126, Ptbp1, E130317F20Rik, Rps15, Abhd17a, Gm29093, Adat3, Scamp4, Dot1l, Sgta, Gm16104, Sirt6, 1810014B01Rik, Actr6, Nedd1, Metap2, Cradd, Ccdc59, Mettl25, Bbs10, Krr1, Thap2, Zfc3h1, Cct2, R3hdm2,
Zc3h10, Rps26, Pym1, Rnf185, 8430429K09Rik, Thoc5, Ap1b1, Dbnl, Fignl1, Spred2, Mpg, Rars1, Ttc1, Ublcp1, Thg1l, Hspa4, Rapgef6, Atox1, 2810021J22Rik, Iba57, Natd1, Zkscan6, Adprm, Sco1, Per1,
Tsr1, Ovca2, Crk, Ywhae, Vps53, Nsrp1, Mir423, Cct6b, Zfp830, Cltc, Nme1, Nme1-nme2, Spag9, Mrpl10, Lrrc46, Rpl19, Krt10, Eif1, Dnajc7, Nkiras2, Vps25, Psme3, Rpl27, Cdc27, Myl4,
Ddx5, Cep95, Psmd12, Amz2, Rpl38, Mrpl58, Exoc7, Jmjd6, Mettl23, Usp36, Endov, A930037H05Rik, Mrpl12, P4hb, Alyref, Anapc11, Wdr45b, Ldah, Nol10, ENSMUSG00000114024, Rps7, Dnajb9, Mir5627, Pnpla8, Gm47096,
G2e3, Psma6, Fbxo33, 9330151L19Rik, Gm49383, Atp6v1d, Eif2s1, ENSMUSG00000112545, Erh, Slc39a9, Srsf5, ENSMUSG00000112880, Cox16, Med6, Gpatch2l, Sptlc2, Gtf2a1, Psmc1, Gm10433, Gm48296, Ubr7, Gm20604, Gon7, Gm28051, Ddx24,
Tecpr2, Cinp, Gm48405, Eif5, Pacs2, Gtpbp4, Mplkip, Sugct, Zscan12, Zkscan8, H4c9, Exoc2, ENSMUSG00000056257, Wrnip1, Prpf4b, ENSMUSG00000113170, Riok1, Cage1, Nedd9, ENSMUSG00000114585, Secisbp2, Rnf44, Rab24, Ddx46, Isca1,
ENSMUSG00000089875, Tut7, ENSMUSG00000114354, Ercc6l2, Srd5a1, Nsun2, Exoc3, Rfesd, Tmem161b, A230107N01Rik, Tmem167, Xrcc4, Aggf1, Gfm2, Nsa2, Ankra2, Utp15, Btf3, Gm9828, Ptcd2, Mrps27, Cdk7, Srek1, Il3ra, Sec24c,
Zswim8, Polr3a, Pde12, ENSMUSG00000096052, Mir7672, Selenok, Dcp1a, Nek4, Eaf1, Mettl6, Dph3, Oxnad1, Timm23, Parg, Tmem260, Ap5m1, Exoc5, Mrpl52, Acin1, 1700123O20Rik, Ska3, Mrpl57, Rnaseh2b, Wdfy2, Mir8098,
Trim35, 1700001G11Rik, Ccar2, 9930012K11Rik, Gpalpp1, Nufip1, Ubac2, ENSMUSG00000102112, Card6, Nup155, Nipbl, Brix1, Rad1, Sub1, Zfp622, Cct5, Atpsckmt, Ywhaz, Klf10, Slc25a32, Dcaf13, Fam91a1, ENSMUSG00000093387, ENSMUSG00000099958, Zfp623,
Scrib, Puf60, Exosc4, Ppp1r16a, C030006K11Rik, Tomm22, Mief1, Rps19bp1, Xpnpep3, St13, Cyb5r3, Gm49463, Ttll1, Tbc1d22a, Gxylt1, Zcrb1, Pphln1, Ccnt1, ENSMUSG00000091050, Arf3, Prkag1, Mcrs1, 1700120C14Rik, Dazap2, ENSMUSG00000097093,
Aaas, Gm36246, Zfp263, Ubald1, Zc3h7a, Rsl1d1, 2610020C07Rik, Snx29, Thap7, Gm49785, Klhl6, Tra2b, Opa1, Atp13a3, Acap2, Ncbp2, Ncbp2as2, Pcyt1a, Tfrc, Zfp148, 1700007L15Rik, Timmdc1, Zbtb11, ENSMUSG00000102101, Trmt10c,
Senp7, Tfg, Nsun3, Zfp654, Cggbp1, Mrpl39, Gabpa, Atp5pf, Hemk2, Ltn1, Ifnar1, Morc3, ENSMUSG00000116927, Prdm15, Wdr27, 1600012H06Rik, Psmb1, Tbp, Zfp54, Uqcc4, Tsr3, Gnptg, Stub1, Rhot2, Wdr90,
Rrp36, Pex6, Nfya, Oard1, Rab5a, Washc1, ENSMUSG00000073374, Myl12b, Gm49909, Myl12a, Ndc80, Mettl4-ps1, Wdr43, ENSMUSG00000117637, Yipf4, Hnrnpll, Prepl, Camkmt, Crem, Snrpd1, Slc25a46, ENSMUSG00000092124, Sft2d3, Srp19, Sra1,
Taf7, Hdac3, Rell2, Rnf14, Pggt1b, C330018D20Rik, Rps14, Csnk1a1, Grpel2, 1500015A07Rik, Fbxo38, Spink10, Napg, Txnl1, Chmp1b, Gm50169, Seh1l, Gm26910, BC031181, Gm50313, Pias2, Zfp407, Mrpl21, Ighmbp2, Ndufv1,
Sf3b2, Gm50203, Kat5, Cdca5, Zfpl1, Cox8a, Mark2, Tmem179b, B3gat3, Incenp, Gm50324, ENSMUSG00000118100, Fen1, Tmem258, Prpf19, D030056L22Rik, Rfx3, Cstf2t, Hhex, Noc3l, Chuk, Hif1an, ENSMUSG00000117848, Stn1, Shoc2,
Bbip1, Prpf18, Atp5f1c, Kin, Mindy3, Arl5b, Nsun6, Dnajc1, Pdss1, ENSMUSG00000069136, Acbd5, Yme1l1, Mastl, Tor4a, Ndor1, Tmem203, Pmpca, Entr1, Surf6, Gm25541, Gm13421, Ttf1, Urm1, Dync2i2, Kyat1,
Lrrc8a, ENSMUSG00000100747, Nup214, Uck1, Zbtb43, Fbxw2, Rab14, Zbtb6, Rabgap1, Zbtb26, Arpc5l, Golga1, Orc4, Mbd5, Stam2, Arl6ip6, Prpf40a, Mettl5, ENSMUSG00000085735, Hat1, Mtx2, Rbm45, Zc3h15, Slc39a13, Arhgap1,
Zfp408, Dgkz, 2810002D19Rik, Ttc17, Cstf3, Eif3m, Dnajc24, ENSMUSG00000074981, Kif18a, Arhgap11a, Vps18, Bloc1s6, Bloc1s6os, Sppl2a, Ap4e1, Chchd5, Idh3b, Mrps26, 4930473A02Rik, Ubox5, Fastkd5, Itpa, Tmem230, Mcm8, Trmt6,
Mkks, Slx4ip, Gm56450, Crnkl1, Cfap61, Xrn2, Fkbp1a, ENSMUSG00000087433, Psmf1, Pdrg1, Tm9sf4, Ergic3, 6430550D23Rik, Cnbd2, Scand1, Rab5if, Snhg17, Ift52, Oser1, ENSMUSG00000099632, Sys1, Gm14302, Gm20458, Dnttip1, Wfdc3,
Zfp335, Zfp335os, Trp53rkb, Ddx27, Slc9a8, Ube2v1, Zfp64, Rtf2, LOC118568483, Adrm1, Rps21, Mir3091, Mrgbp, Rtel1, Uckl1, Nceh1, Pik3ca, Zfp639, Actl6a, Ndufb5, Mrpl47, Plk4, Abhd18, 6430590A07Rik, 4930577N17Rik,
Elf2, Ufm1, Dhx36, Ccnl1, Gm37305, Serpini1, Pdcd10, Ppid, Ssr2, Khdc4, Gm43714, Shc1, Tpm3, Rab13, Rps27, Zfp687, ENSMUSG00000085956, Gm16740, Gabpb2, Setdb1, Mcl1, Mrps21, C920021L13Rik, Bola1, Txnip,
Gdap2, Wdr3, St7l, Capza1, Ddx20, Gnai3, Sars1, Tmem167b, Rnpc3, Extl2, Slc30a7, Gar1, Rpl34, Gm42997, Ints12, Gstcd, Lrriq3, Fpgt, Zranb2, ENSMUSG00000105834, Ankrd13c, Srsf11, Tmem68, Tgs1, Nbn,
Rmdn1, Coq3, Casp8ap2, Mdn1, Lyrm2, Pnrc1, Rars2, Orc3, Slc35a1, Smim8, Aptx, Bag1, Chmp5, Nfx1, Nol6, Clta, Zcchc7, Tomm5, Exosc3, Rnf20, E130308A19Rik, Prpf4, Cdc26, Rraga, Rps6,
Caap1, Mysm1, ENSMUSG00000086251, Pars2, Czib, Cpt2, Orc1, Prpf38a, Kti12, Cmpk1, Gm24045, Mob3c, Cap1, Sf3a3, Gnl2, Stk40, AU040320, Ncdn, Zmym6, Srsf4, Taf12, Trnau1ap, Eya3, Tmem222, ENSMUSG00000059291,
ENSMUSG00000101493, Ddost, Mul1, Necap2, Rer1, Morn1, Cdk11b, Gm16023, Ssu72, Aurkaip1, Ints11, Cptp, Ube2j2, Noc2l, Dmtf1, Gm29254, Orc5, 6030443J06Rik, Dnajb6, ENSMUSG00000053121, Tyms, ENSMUSG00000106950, Zfp512, Rbks, Babam2,
Gm43852, Rnf4, Zbtb49, Lyar, Tmem128, Smim14, Gm43552, ENSMUSG00000107195, Tmem33, Gm40314, Slc30a9, Srd5a3, Uba6, Utp3, Ankrd17, Gm9958, Rchy1, Thap6, Pigg, Gm43081, Gtpbp6, ENSMUSG00000086247, Golga3, Pgam5, Sart3,
Iscu, Git2, Mlec, Bicdl1, Prkab1, Fbxw8, Rpl6, Gm26205, Atxn2, Arpc3, Vps37b, ENSMUSG00000106261, Sfswap, ENSMUSG00000104873, Rabgef1, Gtf2ird2, Bcl7b, Nsun5, Lrwd1, Alkbh4, Pop7, 9130604C24Rik, Ppp1r35, Ap4m1, Mcm7,
Wipi2, Zfp316, BC030343, Zdhhc4, ENSMUSG00000089889, Rac1, Usp42, Tecpr1, Gm43267, Zfp655, Pomp, ENSMUSG00000097321, Rfc3, Wasl, Pot1a, Snd1, Tnpo3, Cep41, Mtpn, Ubn2, Ssbp1, Tax1bp1, Gm43966, Gars1, Mad2l1,
Serbp1, Rpia, Immt, Gm44771, Tgoln1, Pcgf1, Mogs, Dguok, C87436, Snrnp27, Gmcl1, Gm44036, Isy1, Sec61a1, Gm44430, Ccdc174, Gm44712, Trnt1, Thumpd3, Gm43868, Gt(ROSA)26Sor, Setd5, Brpf1, Gm43935, Ogg1,
Gm15492, Tada3, Arpc4, Atg7, Rpl32, Snora7a, Hnrnpf, Gm43863, Bms1, Kdm5a, Phb2, Emg1, Grcc10, Rnu7, Mlf2, Zfp384, Gpr19, 2810454H06Rik, Caprin2, Tfpt, Prpf31, Hspbp1, Zfp865, U2af2, Gm45133,
Zfp787, Gm45841, Gm36371, Zbtb45, Chmp2a, Nop53, ENSMUSG00000093249, Dhx34, Ccdc9, Calm3, Sympk, Foxa3, Zfp94, Irgq, Gm53033, Rps19, Ccdc97, Pld3, 2310022A10Rik, Zfp60, Psmc4, Psenen, U2af1l4, Gm49396, Zfp715,
Zfp719, 1700028J19Rik, 2410002F23Rik, Gm28496, Nr1h2, Akt1s1, Mir707, Pnkp, Ap2a1, Nosip, Prrg2, Saal1, Gtf2h1, Hps5, Tsg101, Spty2d1, Gm32031, Herc2, Gm34121, Mef2a, Gm44686, Det1, ENSMUSG00000108791, Ap3s2, ENSMUSG00000097699,
Ngrn, Rps17, 3110040N11Rik, Gm45016, Crebzf, Ankrd42, Gm37008, Rps3, Snord15a, Ppme1, C2cd3, Mrpl48, Rab6a, Anapc15, Tmem9b, 4930431P19Rik, Ipo7, Ccp110, Lyrm1, Ubfd1, Ears2, Dctn5, Palb2, Atxn2l, Ppp4c,
Kif22, Cd2bp2, Rnf40, Cfap119, Zfp668, Zfp646, Kat8, Wdr11, 2310057M21Rik, Bet1l, Ric8a, Pgghg, Rplp2, Tssc4, Cars1, ENSMUSG00000086828, Fadd, Gm7461, Gm6410, Lig4, Cul4a, Pcid2, Champ1, Letm2, ENSMUSG00000043794,
Brf2, Tti2, Snord13, Mak16, Tnks, ENSMUSG00000054247, Tusc3, Naf1, Zfp866, Atp13a1, Tssk6, Ndufa13, Cope, Ddx49, Pik3r2, ENSMUSG00000100691, Zfp617, Fam32a, Ap1m1, Cherp, Usp38, Noazfp, Dnajb1, Ddx39a, Lonp2,
Nudt21, Ogfod1, Bbs2, Tmem208, Fbxl9, Utp4, Chtf8, Derpc, Cog8, Nip7, Nfat5, Txnl4b, Dhx38, Cmtr2, Mon1b, Atmin, Cotl1, Zc3h18, Cdk10, Cog2, Tsnax, Dync2h1, Dcun1d5, Mtmr2, Med17,
Chordc1, Zfp560, ENSMUSG00000110910, Zfp426, Ppan, Dnmt1, Fdx2, Gm49373, Yipf2, Timm29, Zfp653, Gm16845, Gm49318, Elof1, ENSMUSG00000111856, Herpud2, Gm29642, Vps26b, Ncapd3, Srpra, Foxred1, Hinfp, Vps11, Arcn1, Ift46,
Ube4a, Gm5617, Rbm7, Pih1d2, Nkapd1, Fdxacb1, Cfap68, Ddx10, Snupn, Ubl7, Rplp1, Rab11a, Dpp8, Pdcd7, Plekho2, Snx1, Polr2m, Ccpg1, Pierce2, Pigb, Pigbos1, Cdc50a, 4930429F24Rik, Atr, 1700065D16Rik,
Msl2, Cep63, Anapc13, Topbp1, Gm37563, Dnajc13, Parp3, Rrp9, Rassf1, ENSMUSG00000102324, Arih2, Elp6, Ptpn23, Klhl18, Kif9, Cnot10, Cmtm6, Azi2, Wdr48, Gm2449, Slc25a38, Rpsa, Ulk4, ENSMUSG00000110863, Lztfl1,
Fyco1, Wdr45, Gm45208, Cul4b, Klhl15, Ap1s2, Rb1cc1, ENSMUSG00000090031, Rrs1, Vcpip1, Gm39590, Eloc, D030040B21Rik, Ly96, Prim2, 1700001G17Rik, Imp4, Vma22, Uggt1, Actr1b, Tsga10, Gm26805, Lipt1, Rpl31, Cnot11,
Tgfbrap1, AI597479, Wdr75, Hibch, Asnsd1, Gm28551, Asdurf, Sf3b1, Hspd1, Hspe1, Mars2, Aox1, Ppil3, Nif3l1, Casp8, Sumo1, Atic, ENSMUSG00000093956, ENSMUSG00000093843, Zfp142, Bcs1l, Mrpl44, Cul3, Rhbdd1, Trip12,
Hjurp, Asb1, Mterf4, Gm28535, Thap4, Atg4b, D2hgdh, Fam174a, Nifk, Clasp1, Gm27184, Tmem185b, Slc35f5, Ubxn4, Dars1, Mdm4, Gm29257, Ppp1r15b, Gm26616, Adipor1, ENSMUSG00000096712, Ptprv, Ptpn7, Csrp1, Ivns1abp,
ENSMUSG00000100954, Swt1, Trmt1l, Smg7, Mrps14, Zbtb37, Gas5, Gm26224, Cenpl, Dars2, Klhl20, Suco, Pigc, Gm38304, Ccdc181, Nme7, Blzf1, Nuf2, Uhmk1, 4930500M09Rik, Ufc1, Dedd, Pfdn2, Nit1, Alyref2,
ENSMUSG00000091993, ENSMUSG00000094668, Ncstn, Copa, Tagln2, Psen2, Gm31728, Wdr26, Gm5533, Fbxo28, Aida, Brox, Taf1a, Rab3gap2, Spata17, Gpatch2, Cenpf, Tatdn3, Nsl1, Gm32250, Zbtb2, Katna1, Fbxo30, ENSMUSG00000097007, Ltv1,
Abracl, Ccdc28a, ENSMUSG00000096977, Bclaf1, ENSMUSG00000069713, Ahi1, Rps12, Gm23130, Hddc2, Rpf2, Gtf3c6, ENSMUSG00000065870, Snord3a, Ostm1, Pdss2, Serinc1, Lims1, Dnajb12, Ddx21, Gm47257, Ddx50, Slc25a16, ENSMUSG00000045391, Cdk1, Tfam,
Lss, Slx9, Agpat3, Gm47992, Rrp1, Hacl2, Tpgs1, Cdc34, Arhgap45, Fam174c, Pwwp3a, Ndufs7, 2310011J03Rik, Tcf3, Csnk1g2, Sf3a2, Plekhj1, Dapk3, ENSMUSG00000053603, Dohh, Gm10778, Nopchap1, Washc4, Polr3b, ENSMUSG00000097309,
Mterf2, ENSMUSG00000054027, Scyl2, 1500026H17Rik, Slc25a3, Cfap54, Amdhd1, Ccdc38, Cep83, Cep83os, Ube2n, Btg1, Rlig1, Gm48851, Atxn7l3b, ENSMUSG00000097185, Tbc1d15, Frs2, Nup107, Tmbim4, Llph, Lemd3, Mon2, Mars1, Stat6,
ENSMUSG00000040195, ENSMUSG00000087163, Naca, Nabp2, Myl6, Myl6b, Rpl41, Dnajc14, Sf3a1, Ccdc157, Ykt6, Nudcd3, A730071L15Rik, Ddx56, Ppia, ENSMUSG00000086839, Purb, Ccm2, Tbrg4, Zpbp, Sec61g, Actr2, Aftph, Usp34, Ppp4r3b,
ENSMUSG00000086725, Prorsd1, ENSMUSG00000085165, Mtif2, Sptbn1, Psme4, Asb3, Erlec1, Fbxw11, Pank3, Clint1, Med7, Mgat1, Mapk9, Rmnd5b, Trappc2b, Sec24a, Vdac1, Slc36a1, Galnt10, Zfp672, Sh3bp5l, Gm12258, Arf1, Cops3,
Mief2, Mir5100, Top3a, Smcr8, Dhrs7b, Tmem11, Akap10, Tvp23b, Stx8, Cfap52, Cyb5d1, Naa38, Fxr2, Eif4a1, Txndc17, 4933427D14Rik, Gm57849, Med31, 4930563E22Rik, Zzef1, Cyb5d2, Hic1, Mir132, Mir212, 1700016P03Rik,
Inpp5k, Fam222b, Supt6, Sdf2, Poldip2, Vma12, Ift20, Tnfaip1, Nf1, Utp6, Crlf3, Atad5, Slfn3, Pex12, Ap2b1, Ddx52, Synrg, Dhrs11, 4930502E09Rik, Myo19, Pigw, Brip1, Brip1os, Vmp1, Ptrh2,
Mmd, Lrrc59, Snf8, Snx11, Tbkbp1, Cwc25, Pgap3, Rara, Odad4, Stat3, Coasy, Mlx, Rundc1, Gm27029, Ptges3l, Dhx8, Tmem101, Eftud2, Dnaaf19, Dcakd, Plekhm1, Mettl2, Polg2, Prkar1a, Cog1,
Mtnap1, Vcf1, Fdxr, Armc7, Grb2, Sphk1, Snhg20, ENSMUSG00000088529, Mir6516, Tnrc6c, Tmc8, Pgs1, Eif4a3, Sgsh, Slc26a11, Slc38a10, ENSMUSG00000085636, Oxld1, Ccdc137, Mcrip1, Arhgdia, ENSMUSG00000102881, Sirt7, Mir6936, Aspscr1,
Cenpx, Lrrc45, Dus1l, Fasn, Qtgal, Asxl2, 1110002L01Rik, Cenpo, Ptrhd1, Sf3b6, Wdr35, Smc6, Gen1, Adam17, Gm49586, Taf1b, Cbll1, Sypl1, 4933406C10Rik, Atxn7l1, Eapp, ENSMUSG00000096349, Mipol1, Prps1l3, Sec23a,
Trappc6b, Gm527, Klhl28, Togaram1, Mgat2, Rpl36al, Klhdc2, Arf6, ENSMUSG00000052673, Tmx1, Arid4a, 3110056K07Rik, Ppm1a, Exd2, S2bpcox16, Synj2bp, Gm17191, ENSMUSG00000091947, Psen1, Ptgr2, Isca2, Npc2, Dlst, Acyp1, Tmed10,
Gm47819, Ahsa1, Vipas39, ENSMUSG00000106561, Lyset, Moap1, ENSMUSG00000088789, ENSMUSG00000113722, Glrx5, Atg2b, Gskip, Yy1, Gm34220, Wars1, Wdr25, Zfp839, Rcor1, Mark3, 2810029C07Rik, Trmt61a, Gdi2, Wdr37, Gm48374, Tbce, Cdk13,
Epdr1, Trim27, Zkscan3, Zscan26, Abt1, ENSMUSG00000113440, H4c8, Gm11335, H1f4, Psmg4, Eef1e1, Slc35b3, ENSMUSG00000096932, Pak1ip1, A730081D07Rik, Nol7, Fam8a1, ENSMUSG00000097375, Gm37238, Ippk, Sema4d, Sptlc1, Thoc3, Higd2a, Nop16,
Faf2, Rgs14, Grk6, B4galt7, Hnrnpa0, Hnrnpk, Rmi1, Naa35, Gm17039, Gm28044, Zfp953, Zfp87, Gm26965, Zfp748, 9430065F17Rik, Fastkd3, Mtrr, Med10, Pdcd6, Arb2a, Polr3g, Mblac2, Ccnh, Rasa1, Zcchc9,
Fam151b, Tent2, Bdp1, Gtf2h2, Rad17, ENSMUSG00000052293, ENSMUSG00000078941, Cenph, Zswim6, Smim15, Arl15, Ndufs4, 4833420G17Rik, Psmd6, Nr1d2, Rpl15, Nkiras1, Saysd1, Ecd, Fam149b, Usp54, Ppif, Arf4, ENSMUSG00000090861, Sh3bp5,
Ercc6, Gmfb, Mapk1ip1l, ENSMUSG00000114977, Rnase4, Ang, Mettl17, Chd8, Mettl3, Dcaf11, ENSMUSG00000053588, Rnf31, Psme2, Ipo4, Tm9sf1, Gm49747, Tinf2, Gm49067, Ift88, Sap18, Mir3077, Cdadc1, Nup58, Dleu2, ENSMUSG00000102151,
Mtmr9, Ccdc25, Bin3, Polr3d, Mir320, Med4, Zc3h13, Cog3, Tpt1, Gm4285, Gtf2f2, Sugt1, Pibf1, Dis3, Commd6, Obi1, Ndfip2, Stk24, Tm9sf2, ENSMUSG00000085615, Ggact, 4930594M22Rik, Rpl37, Wdr70, Lmbrd2,
Skp2, Mtmr12, Golph3, 1810049J17Rik, Drosha, 6030458C11Rik, Rpl30, ENSMUSG00000115685, Vps13b, Polr2k, Spag1, Rrm2b, ENSMUSG00000115249, Eny2, Nudcd1, Eif3h, Dscc1, 9130401M01Rik, Tyw2, Ndufb9, Tatdn1, Cyrib, ENSMUSG00000116289, 4933427E11Rik, Jrk,
Zfp707, ENSMUSG00000116120, Plec, Hsf1, Bop1, Fbxl6, Slc52a2, Zfp7, Gm49527, Commd5, 1110038F14Rik, Txn2, Pick1, Gm49486, Pla2g6, Adsl, Rangap1, Aco2, Phf5a, Xrcc6, Snu13, Ccdc134, Pacsin2, Mcat, Gtse1,
Selenoo, Ncaph2, Lmf2, Sco2, Chkb, ENSMUSG00000079242, Gm44502, Alg10, Mir7648, Pfkm, Senp1, ENSMUSG00000097150, Kansl2, Nckap5l, Bcdin3d, Larp4, ENSMUSG00000100084, Tfcp2, Atg101, Slc61a1, Myg1, Prr13, Zfp597, Naa60, Gm20695,
ENSMUSG00000005983, Ift38, ENSMUSG00000103481, Anks3, Dnaaf8, Glyr1, Ubn1, ENSMUSG00000087168, Nubp1, Clec16a, Txndc11, Gspt1, Mir1945, Parn, Rrn3, Ntan1, ENSMUSG00000099314, Marf1, Mir484, Ube2v2, Mzt2, Top3b, Mapk1, Ube2l3, Psmd2,
Eif4g1, Polr2h, Magef1, Map3k13, 1300002E11Rik, Rfc4, ENSMUSG00000116733, Senp5, Wdr53, Fbxo45, Rnf168, Rubcn, Osbpl11, Hacd2, ENSMUSG00000116840, Wdr5b, Polq, Cox17, ENSMUSG00000095464, Adprh, ENSMUSG00000097576, Tmem39a, Naa50, Atp6v1a, Spice1,
Rmp64, Atg3, Slc35a5, Pcnp, Arl6, 4930547E14Rik, Rwdd2b, Usp16, Cct8, B130034C11Rik, Synj1, A930006K02Rik, Gm49626, Gm49625, Son, Donson, Gm10785, Smim11, Setd4, Chaf1b, Tfb1m, 1700102H20Rik, 3300005D01Rik, Tulp4, Rsph3a,
Gm1604a, Sft2d1, 4930506C21Rik, Gm49987, 1700010I14Rik, Prkn, Pacrg, Wtap, Fam120b, Pdcd2, Prdm9, Lnpep, Zfp51, Gm49691, Zfp53, Zfp983, ENSMUSG00000117070, Elob, Kctd5, Amdhd2, Traf7, Snord60, Rab26os, Tsc2, Nthl1,
Mrps34, Eme2, Mapk8ip3, Cramp1, Ift140, Antkmt, Jmjd8, Fam234a, ENSMUSG00000118107, Crebrf, Phf1, Zbtb9, Gm50253, Ppil1, Gm50068, BC004004, Wdr4, Gm50103, Cenpq, Mmut, Slc35b2, Mrps18a, Mad2l1bp, Polr1c, Yipf3,
Abcc10, Cnpy3, Mrps10, Gm20517, Bysl, Med20, Tomm6, Tomm6os, Mocs1, Gm20540, Yju2, Gm16712, Sh3gl1, Ubxn6, Hdgfl2, Fem1a, Safb2, Safb, Micos13, Rpl36, Clpp, Rab12, Birc6, Cebpz, Ndufaf7,
Srsf7, Ttc39d, Gemin6, Eml4, Prkce, Pigf, Cript, Msh6, Foxn2, Ppp1r21, Mettl4, 2700099C18Rik, Kif5b, ENSMUSG00000117519, Epc1, Mir1893, Gm28529, Ccny, Esco1, Impact, Trappc8, Rnf138, Zfp397, Zfp35, Zfp24,
Ino80c, Slc39a6, Elp2, Ercc3, Apc, Gm10548, Fam13b, Egr1, Etf1, Paip2, Gm50163, Pfdn1, Ankhd1, Slc35a4, Apbb3, Wdr55, Hars1, Hars2, Diaph1, Dele1, 1700086O06Rik, Tmed7, Eif1a, Ap3s1, Atg12,
Srfbp1, Phax, Aldh7a1, Dctn4, Ptpn2, Rnmt, Mims1, Mbd2, Me2, Mbd1, Hdhd2, Ark2n, ENSMUSG00000056682, Ctdp1, Gm50209, Ndufs8, Dpp3, Pacs1, Eif1ad, Banf1, Sart1, ENSMUSG00000117959, Znrd2, Gm50387, Syvn1,
Znhit2, Vps51, Atg2a, Sf1, ENSMUSG00000079467, Esrra, Otub1, Wdr74, Nxf1, Tmem223, Hnrnpul2, Ttc9c, Ubxn1, Tut1, Fth1, Sdhaf2, Cpsf7, Tmem138, Cyb561a3, Vps37c, Ccdc86, Patl1, Rfk, Zng1, Pum3,
Cdc37l1, Minpp1, Gm54639, Atad1, Tnks2, Btaf1, Fra10ac1, Zfp518a, Mir8092, Tm9sf3, Rrp12, Zfyve27, Bloc1s2, Npm3, Gm15491, Ldb1, Wbp1l, Taf5, Pdcd11, Atp5mk, Sfr1, Smndc1, ENSMUSG00000117768, Zdhhc6, Vti1a,
Dennd10, Csf2ra, Nmt2, Cdnf, Msantd7, Hspa14, Frmd4a, Nudt5, Cdc123, Echdc3, Rbm17, Fbh1, Ankrd16, Psd4, Nelfb, Anapc2, Ssna1, Man1b1, Traf2, Ubac1, Tmem250, Dnlz, ENSMUSG00000086779, Snapc4, Gm13563,
Sec16a, 0610009E02Rik, Surf2, Surf1, Surf4, Stkld1, Cacfd1, Vav2, Wdr5, Setx, Coq4, Trub2, Gle1, Zer1, Tor1b, Tor1a, Gpr107, D330023K18Rik, Fubp3, Bbln, Dpm2, Ttc16, Ptrh1, Pdcl, Rpl35,
Tank, Psmd14, Gm13565, Ppig, Phospho2, Sp3os, Gpr155, ENSMUSG00000087176, Atf2, Hnrnpa3, Gm24574, Ift70b, Itprid2, P2rx3, Ssrp1, Kbtbd4, Ndufs3, Celf1, Psmc3, Gm13778, Acp2, ENSMUSG00000086206, Harbi1, Atg13, Slc35c1,
Alkbh3, Nat10, Lin7c, Emc4, Emc7, Aqr, Rad51, Ino80, Mga, Tmem87a, Ganc, Haus2, Lrrc57, Ubr1, Ccndbp1, Hypk, Serinc4, Mfap1b, Wdr76, Mfap1a, Eif3j1, ENSMUSG00000104603, Spg11, Cops2, Galk2,
Gabpb1, ENSMUSG00000098024, Usp8, Snrnp200, 1810024B03Rik, Ciao1, Tmem127, Fahd2a, Ckap2l, Gm14023, Snrpb, Vps16, Pced1a, Ap5s1, Pcna, ENSMUSG00000087377, Tasp1, Fam110a, Csnk2a1, Rbck1, H13, Bcl2l1, Kif3b, Mapre1, Raly,
Ggt7, Eif6, Gm16098, Uqcc1, 5430405H02Rik, Tti1, Rprd1b, Ttpal, Ywhab, Pigt, Slc35h1, Elmo2, Trp53rka, Zmynd8, Znfx1, Zfas1, Gm25878, ENSMUSG00000098430, Rnf114, Spata2, Ptpn1, Mocs3, Dpm1, ENSMUSG00000093752, Rae1,
Stx16, Atp5f1e, Lsm14b, Osbpl2, Gmeb2, Zgpat, Arfrp1, Dnajc5, Prpf6, E2f5, Ythdf3, Ect2, 1700125G22Rik, Tnik, Eif5a2, 1700112D23Rik, Rpl22l1, ENSMUSG00000103827, Ttc14, Acad9, Mfsd8, Gm2011, Noct, Supt20, Commd2,
Rnf13, Serp1, Eif2a, Slc33a1, 4931440P22Rik, Gfm1, Plrg1, ENSMUSG00000074513, Rps3a1, Gm37933, Gpatch4, 1700113A16Rik, Ubqln4, Lamtor2, Ash1l, Dap3, Clk2, Zbtb7b, Ube2q1, 4632404H12Rik, Crtc2, Dennd4b, Pogz, Psmb4, Psmd4,
Cdc42se1, Mllt11, Mindy1, Vps45, Sf3b4, ENSMUSG00000097204, ENSMUSG00000087610, Polr3gl, Rnf115, Polr3c, Sike1, Nras, Lrif1, Psma5, ENSMUSG00000085102, Taf13, Prpf38b, Sass6, Trmt13, Agl, Rwdd3, Mettl14, Larp7, Zgrf1, Ap1ar,
Gm43653, Egf, Ostc, Aimp1, Tbck, Ube2d3, 4930539J05Rik, Dapp1, Trmt10a, Mttp, Eif4e, Mir1956, Gtf2b, Bcl10, 2410004B18Rik, Rpf1, Prkacb, Lrrc40, Gm43362, Rps20, Gm24016, Ubxn2b, Virma, ENSMUSG00000081592, Smu1,
Dnai1, Dctn3, Ccl27a, Pigo, Stoml2, Zbtb5, 1700055D18Rik, Dcaf10, Ncbp1, Tstd2, Trmo, Tbc1d2, Tex10, Txn1, Inip, Alad, Haus6, Jun, Junos, Tm2d1, ENSMUSG00000088548, Itgb3bp, Mier1, Dnai4, Tmem59,
Tceanc2, Magoh, Btf3l4, Faf1, Lrrc41, Uqcrh, Mast2, Nasp, Mutyh, Toe1, Btbd19, Kif2c, Dmap1, Dph2, Ppih, Ppcs, Zmynd12, Smap2, Ppie, Utp11, Mtf1, Yrdc, 1110065P20Rik, Dnali1, Snip1,
Adprs, Rbbp4, Zbtb8os, Gmeb1, Snora73a, Snhg3, Med18, Rpa2, Stx12, Gm13033, Gpn2, Pigv, Mtfr1l, Syf2, Zfp46, Zbtb40, Cdc42, Hp1bp3, Micos10, Ubr4, Zbtb17, Lzic, Nmnat1, Nol9, Tas1r1,
Plekhg5, A430005L14Rik, Dffb, Cep104, Lrrc47, Tprg1l, Slc35e2, Mrpl20, Ccnl2, Gatad1, Gm37153, Crot, ENSMUSG00000099209, Phtf2, Tmem60, Psmc2, Dnajc2, Tomm7, Fastk, Nub1, Nom1, Ost4, ENSMUSG00000101678, Gtf3c2, Eif2b4,
Snx17, Zfp513, Ppm1g, Pisd, Prr14l, Maea, Uvssa, Fam53a, Slbp, ENSMUSG00000106834, Tmem129, Tacc3, Nop14, Grk4, Trmt44, Tada2b, Cfap184, Bloc1s4, Gm43701, Slc2a9, Wdr1, Bod1l, Med28, Ncapg, 1600023N17Rik,
Lcorl, ENSMUSG00000105459, ENSMUSG00000029089, Anapc4, C030018K13Rik, Lias, Rpl9, Ociad1, Exoc1, Ppat, Paics, Ythdc1, Cox18, Uso1, Sdad1, Nup54, Mrpl1, Bmp2k, Gm9484, Hnrnpd, Sec31a, 5430416N02Rik, ENSMUSG00000098711, ENSMUSG00000098793, Gm42690,
Mrps18c, Helq, Gm43511, Gm43592, Ccdc18, Tmed5, Dr1, Fbrsl1, Gm42596, Ep400, Gm15559, Pus1, Tfip11, Coro1c, Usp30, Alkbh2, Gm57857, Cox6a1, ENSMUSG00000107288, Rab35, 1110006O24Rik, Rfc5, ENSMUSG00000086075, Spring1, Rnft2,
Rbm19, Ptpn11, Acad10, Brap, Ift81, P2rx4, Kdm2b, Psmd9, Diablo, Sbno1, ENSMUSG00000099144, Ddx55, Gtf2h3, Eif2b1, Ubc, Gm10382, Aacs, Slc15a4, Gm43474, Ran, Psph, Cct6a, Sbds, Tyw1, Rcc1l,
B230377A18Rik, Rfc2, Limk1, Ssc4d, Polr2j, Fis1, Plod3, Znhit1, Trim56, Ufsp1, Mir8116, Fbxo24, ENSMUSG00000029720, Lrch4, Zkscan1, Zscan21, Zfp113, Trappc14, 6330418K02Rik, Gpr146, Ints1, Mafk, Psmg3, Gm26938, Ap5z1,
Fbxl18, Spdye4b, Rbak, Zfp12, Ints15, Gm42501, ENSMUSG00000097287, Eif2ak1, Pdap1, Bud31, Rpl21, Mtif3, Uspl1, Mm2pr, N4bp2l2, Rpa3, Umad1, Gm45062, Tmem168, Zfp800, Calu, Atp6v1f, Tmem209, Ssmem1, Cyren,
Ift56, Adck2, Mrps33, Zyx, Malsu1, Ccdc126, Lsm5, Kbtbd2, ENSMUSG00000108080, ENSMUSG00000079511, Ccdc142, Mrpl53, ENSMUSG00000087578, Ino80b, Stambp, Nagk, Cct7, Pradc1, Dusp11, 4930553P18Rik, Snrpg, Aak1, 2610306M01Rik, Rab7, Ruvbl1,
Abtb1, Gm15612, Slc41a3, Rbsn, Eogt, Gm44065, Tmf1, Shq1, Arl8b, Jagn1, Emc3, Fancd2, Tatdn2, Sec13, Csgalnact2, Adipor2, Fbxl14, M6pr, Cdca3, Usp5, Cops7a, Ing4, Gm44597, Lpar5, Nop2,
Mrpl51, Ncapd2, Ndufa9, Itfg2, Ddx47, H2aj, ENSMUSG00000105415, Wbp11, BC049715, Pyroxd1, Recql, Golt1b, Leng8, D030047H15Rik, Rpl28, Epn1, Gm45069, ENSMUSG00000098900, ENSMUSG00000110105, Clcn4, Mir5620, Zfp110, Zfp324, Zfp446, Ube2m,
Ap2s1, Qpctl, Snrpd2, Ercc1, Trappc6a, Bloc1s3, Gemin7, Clasrp, Clptm1, Bckdha, Exosc5, Snrpa, Actmap, Itpkc, Sertad1, Akt2, Zfp59, Zfp780b, Fbl, ENSMUSG00000109015, Rps16, ENSMUSG00000077711, Plekhg2, Zfp36, Gm44710,
Paf1, Med29, Map4k1, Eif3k, Psmd8, Zfp27, Mir7668, Zfp568, Zfp14, Cox7a1, Rbm42, Uba2, Garre1, Dpy19l3, Uri1, 2610021A01Rik, Zfp141, Josd2, Vrk3, Zfp473, Tbc1d17, Rps11, Nucb1, Sphk2, Rpl18,
Grwd1, ENSMUSG00000110020, Grin2d, Zdhhc13, Fancf, Mkrn3, Klf13, Mphosph10, Mcee, Selenos, Gm45081, Fanci, Polg, ENSMUSG00000108599, Vps33b, Wdr73, Sec11a, 2900076A07Rik, Gm45845, Btbd1, Efl1, Saxo2, Tmem126a, Gm44907, Alg8,
Arrb1, Pold3, Coa4, Lamtor1, Tomt, Lrrc51, Arfip2, ENSMUSG00000089847, Gm45799, Taf10, Rpl27a, Snora3, Tmem41b, Zfp143, ENSMUSG00000073867, Ctr9, Snord14a, Rps13, Gm44777, Arl6ip1, Vps35l, ENSMUSG00000108979, Thumpd1, Dcun1d3, Cog7,
Gm44987, Nsmce1, Katnip, Gtf3c1, Xpo6, Tufm, Cln3, Ypel3, ENSMUSG00000055323, Ino80e, Hirip3, AI467606, Zfp768, Zfp747, Zfp688, Setd1a, Armc5, Zfp696, Rusf1, Tial1, Gm32816, Inpp5f, Gm43580, Ptpre, Zfp511,
Tubgcp2, Sirt3, Psmd13, Pidd1, Mob2, Mrpl23, Dhcr7, Xab2, Pet100, Stxbp2, Trappc5, Gm45231, Elavl1, Ccl25, Ing1, Arhgef7, Cdc16, Mcph1, Smim19, Slc20a2, Ikbkb, Gm45412, Golga7, Lsm1, Bag4,
Thap1, Erlin2, Plpbp, ENSMUSG00000091154, Ubxn8, Gtf2e2, ENSMUSG00000049476, Eri1, Ufsp2, Cfap96, Cfap97, Rwdd4a, Trappc11, Cdkn2aip, E030037K01Rik, Spcs3, Cbr4, Tmem192, Gm45242, Zfp868, Gmip, Sugp1, Mau2, Kxd1, Lsm4,
Mast3, Rpl18a, Myo9b, Haus8, Ocel1, Babam1, Rab8a, Gm16091, Nwd1, Tmem184c, Otud4, Elmod2, Asf1b, Gm10644, D8Ertd738e, Gm50464, Farsa, Fbxw9, A230103J11Rik, Dhps, Itfg1, Phkb, Tent4b, Chd9, Psme3ip1,
Rspry1, Polr2c, Setd6, Tk2, Ciao2b, Cbfb, E2f4, Edc4, Slc7a6os, Prmt7, Pdf, Psmd7, Dhodh, Vac14, Exosc6, Cfdp1, Gabarapl2, Adat1, 1700030J22Rik, Taf1c, Map1lc3b, Klhdc4, ENSMUSG00000077421, Ankrd11, 2810013P06Rik,
Spg7, Chmp1a, Spata33, Vps9d1, Zfp276, Spire2, Taf5l, Fsaf1, Gnpat, Coa6, Gm45805, Gm26397, Tomm20, Rbm34, Cep57, Fam76b, Zfp558, Zfp26, Zfp266, Fbxl12os, Gm48069, Fbxl12, Ubl5, Eif3g, Cdc37
